Emery-Dreifuss muscular dystrophy 3, autosomal recessive
Homo sapiens, GenCC gene-disease validity submissions

Identifier: MONDO:0014676

Genes (1):
- LMNA (lamin A/C): strong (autosomal recessive, Labcorp Genetics (formerly Invitae)) PMID:10739764 PMID:22431096
